thrombospondin complex
Macaca mulatta, Gene Ontology annotations

A homotrimeric or homopentameric glycoprotein that functions at the interface of the cell membrane and the extracellular matrix through its interactions with proteins and proteoglycans, such as collagens, integrins and fibronectin, to regulate matrix structure and cellular behaviour.

Identifier: GO:1990341
Parent terms: is a extracellular protein-containing complex; part of non-collagenous component of interstitial matrix
Aspect: cellular component
Evidence codes: IEA electronic annotation

Genes annotated directly: part of, IEA (5):
COMP, THBS1, THBS2, THBS3, THBS4
